# antigen processing and presentation, endogenous lipid antigen via MHC class Ib

Organism: Mus musculus
Source: Gene Ontology annotations
Aspect: biological process
Evidence codes: IBA biological aspect of ancestor; ISO sequence orthology

The process in which an antigen-presenting cell expresses lipid antigen of endogenous origin in association with an MHC class Ib protein complex on its cell surface. Class Ib here refers to non-classical class I molecules, such as those of the CD1 family.

Genes annotated directly (1):
- Cd1d1 (CD1d1 antigen): involved in, IBA; ISO

Identifier: GO:0048006
Synonyms: antigen presentation, endogenous lipid antigen; endogenous lipid antigen processing and presentation via MHC class Ib
Parent terms: is a antigen processing and presentation of endogenous antigen; is a antigen processing and presentation of lipid antigen via MHC class Ib
